80 min post first-cleavage Ce
Caenorhabditis elegans, WormBase development annotations

The time period encompassing the 80th minute post first cleavage at 20 Centigrade with respect to Sulston's lineage tree.

Identifier: WBls:0000191
Parent terms: is a occurrent; is a C. elegans life stage occurring during blastula embryo; part of blastula embryo Ce

Genes expressed at this stage (2):
- hlh-3 (Helix-loop-helix protein 3): WBPaper00053860
- ref-1 (Regulator of fusion ref-1): WBPaper00040986
